rRNA metabolic process
Aspergillus nidulans FGSC A4, Gene Ontology annotations

The chemical reactions and pathways involving rRNA, ribosomal RNA, a structural constituent of ribosomes.

Identifier: GO:0016072
Synonyms: rRNA metabolism
Parent terms: is a RNA metabolic process
Child terms with annotated genes: rRNA processing (175); rRNA transcription (18); rRNA catabolic process (13)
Aspect: biological process
Evidence codes: IEA electronic annotation

Genes annotated directly (1):
- ANIA_00247 (ribosome biosynthesis protein KRE33): involved in, IEA

Further genes annotated to more specific terms (201):
ANIA_02079, ANIA_10348, ANIA_07566, ANIA_10936, ANIA_06265, ANIA_08073, ANIA_02153, ANIA_00253, ANIA_06334, ANIA_03938, ANIA_00189, ANIA_03652, ANIA_10719, ANIA_02077, ANIA_06988, ANIA_04232, esf2, ANIA_06171, ANIA_04617, spb4, ANIA_00237, ANIA_06902, ANIA_10721, ANIA_10406, ANIA_08491,
ANIA_08860, ANIA_09398, ANIA_02415, ANIA_03056, ANIA_01391, ANIA_00282, ANIA_00192, efg1, ANIA_10970, ANIA_00767, cbf5, ANIA_04949, ANIA_06632, sik1, dbp4, ANIA_09468, ANIA_09102, spb1, LSM4, grc3, ANIA_01228, ANIA_01474, bfr2, ANIA_01215, ANIA_11224,
ANIA_05875, ANIA_07107, pin4, ANIA_10798, ANIA_03038, ANIA_06558, rps21, ANIA_01175, ANIA_03760, ANIA_06679, ANIA_01434, ANIA_00350, ANIA_10943, rrp36, hulA, utp10, ANIA_04616, mrd1, ANIA_01164, ANIA_01957, ANIA_01983, ANIA_03455, ANIA_05789, dbp2, noc4,
ANIA_08253, ANIA_06706, ANIA_04460, ANIA_02693, ANIA_00647, ANIA_08834, rpl37, ANIA_06585, ANIA_03657, S10a, ANIA_01992, ANIA_10232, dbp7, tif6, ANIA_07665, nsa2, has1, ANIA_02437, ANIA_04631, ANIA_04087, erb1, ANIA_05921, ura7, ANIA_00360, ANIA_07342,
ANIA_01842, nop12, rps19, ANIA_04298, ANIA_02258, ANIA_06266, ANIA_05001, ANIA_05865, ANIA_00695, ANIA_00745, ANIA_10865, ANIA_06495, ANIA_06085, ANIA_05520, ANIA_10712, ANIA_00796, mak5, ANIA_07503, ANIA_00843, rpL3, ANIA_00637, ANIA_08724, ipi1, rex4, ANIA_07458,
ANIA_08254, ANIA_08293, ANIA_04065, ANIA_07997, ANIA_07143, ANIA_06822, ANIA_01319, pno1, nop7, ANIA_11250, nop58, ANIA_00475, ANIA_11183, ANIA_00984, ANIA_04471, ANIA_06363, ANIA_06244, lcp5, ANIA_03933, mrh4, dbp3, ANIA_04456, ANIA_06088, ANIA_04226, ANIA_06612,
ANIA_06111, rvb2, ANIA_10052, ANIA_08849, ANIA_04412, dbp8, ANIA_00310, ANIA_04073, npl4, ANIA_02292, ANIA_00752, ANIA_00074, ANIA_02213, ANIA_00133, ANIA_03313, ANIA_00124, ANIA_08183, ANIA_03812, ANIA_05871, rok1, ANIA_02252, ANIA_00305, rai1, rrp3, ANIA_11052,
drs1, ANIA_10590, utp25, nop9, ANIA_02147, ANIA_04648, ANIA_05010, cpcB, ANIA_02759, ytm1, dbp10, ANIA_04771, ANIA_10940, ANIA_10055, dbp9, ANIA_10200, ANIA_08247, ANIA_00625, ANIA_00757, rex3, ANIA_10501, ANIA_04777, ANIA_05711, ANIA_04916, ANIA_06082,
ANIA_03739
